Organism: Homo sapiens
Source: Human Phenotype Ontology gene annotations

Genes with this phenotype in their diseases (10):
- LAMB3 (laminin subunit beta 3): amelogenesis imperfecta type 1A (OMIM:104530, 1/2)
- IFNG (interferon gamma): tuberous sclerosis 2 (OMIM:613254, 1/1)
- TSC1 (TSC complex subunit 1): tuberous sclerosis 1 (OMIM:191100)
- DSPP (dentin sialophosphoprotein): dentinogenesis imperfecta type 3 (OMIM:125500)
- AMBN (ameloblastin): amelogenesis imperfecta type 1F (OMIM:616270)
- DLX3 (distal-less homeobox 3): Tricho-dento-osseous syndrome (ORPHA:3352, frequent)
- TSC2 (TSC complex subunit 2): tuberous sclerosis 2 (OMIM:613254, 1/1)
- COL17A1 (collagen type XVII alpha 1 chain): epidermolysis bullosa, junctional 4, intermediate (OMIM:619787, 1/1); Localized junctional epidermolysis bullosa (ORPHA:251393, frequent)
- ITGB4 (integrin subunit beta 4): Localized junctional epidermolysis bullosa (ORPHA:251393, frequent)
- ITGB6 (integrin subunit beta 6): amelogenesis imperfecta type 1H (OMIM:616221)

Phenotype: Dental enamel pits
The presence of small depressions in the dental enamel.
Identifier: HP:0009722
Synonyms: Dental enamel pitting; Pitting of tooth enamel; Tooth enamel pits
Parent terms: is a Abnormal dental enamel morphology
